Organism: Homo sapiens
Source: Harmonizome dataset ENCODE Transcription Factor Binding Site Profiles (part 2 of 2)
Set type: transcription factor binding site profile
Association: gene-transcription factor binding site profile associations by binding of transcription factor near transcription start site of gene in cell line
Measurement: transcription factor DNA-binding by ChIP-seq

Genes, continued:
MIR3196 MIR3198-2 MIR320B1 MIR33B MIR34C MIR3529 MIR3609 MIR3613 MIR3614 MIR3615 MIR3618 MIR3648-1 MIR3651 MIR3654 MIR3659 MIR365A MIR3661 MIR3663 MIR3678 MIR3684 MIR3687-1 MIR375 MIR3913-1 MIR3913-2 MIR3925
MIR3935 MIR3939 MIR3940 MIR3960 MIR425 MIR4253 MIR4254 MIR4258 MIR4262 MIR4274 MIR4304 MIR432 MIR4322 MIR4323 MIR4324 MIR4439 MIR4443 MIR4472-2 MIR4483 MIR4488 MIR449A MIR449B MIR449C MIR4500HG MIR4505
MIR4513 MIR4514 MIR4515 MIR4521 MIR4529 MIR4530 MIR4531 MIR4540 MIR4633 MIR4638 MIR4643 MIR4645 MIR4647 MIR4649 MIR4652 MIR4655 MIR4658 MIR4666A MIR4672 MIR4677 MIR4678 MIR4683 MIR4686 MIR4687 MIR4690
MIR4695 MIR4697 MIR4705 MIR4709 MIR4712 MIR4714 MIR4724 MIR4738 MIR4739 MIR4740 MIR4754 MIR4757 MIR4761 MIR4782 MIR4784 MIR4785 MIR4786 MIR4787 MIR484 MIR499A MIR548A2 MIR548AL MIR548F3 MIR548W MIR564
MIR567 MIR578 MIR589 MIR601 MIR602 MIR614 MIR615 MIR630 MIR636 MIR638 MIR641 MIR646HG MIR648 MIR663A MIR663B MIR7-2 MIR708 MIR759 MIR760 MIR762 MIR769 MIR770 MIR9-1 MIR9-2HG MIR92A1
MIR92B MIR93 MIR937 MIR942 MIR99AHG MIRLET7BHG MIRLET7I MIS18BP1 MISO1 MITD1 MIX23 MKNK1 MKNK2 MKS1 MLEC MLF2 MLKL MLLT1 MLLT10 MLLT10P1 MLLT11 MLNR MLST8 MMAA MMD2
MMGT1 MMP10 MMP11 MMP14 MMP16 MMP24 MND1 MOAP1 MOB1A MOB1B MOB3A MOB3B MOGAT1 MON1A MORC2-AS1 MORC4 MORF4L1 MORF4L2 MORN3 MORN4 MORN5 MOSMO MOSPD3 MOV10 MPC1
MPG MPI MPLKIP MPND MPP2 MPP4 MPST MPV17 MPV17L2 MPZL1 MRAS MREG MRFAP1L1 MRGPRF MRGPRG MRGPRG-AS1 MRGPRX4 MRM1 MRM2 MROH8 MRPL1 MRPL10 MRPL11 MRPL12 MRPL14
MRPL17 MRPL20 MRPL23 MRPL30 MRPL34 MRPL38 MRPL39 MRPL4 MRPL40 MRPL41 MRPL42 MRPL44 MRPL46 MRPL51 MRPL54 MRPL58 MRPS11 MRPS12 MRPS2 MRPS27 MRPS28 MRPS30 MRPS33 MRPS34 MRPS6
MS4A15 MS4A6E MS4A8 MSANTD3 MSC MSH3 MSI1 MSL1 MSL3 MSRB1 MST1P2 MSX2P1 MT1DP MT1IP MT2A MTARC1 MTCH2 MTDH MTERF1 MTF1 MTF2 MTFP1 MTFR1 MTFR1L MTHFD1L
MTHFD2 MTHFS MTIF3 MTMR10 MTMR3 MTMR4 MTMR6 MTMR7 MTMR9 MTOR MTRES1 MTREX MTRNR2L1 MTTP MTUS1 MTX1 MUC1 MUCL1 MUCL3 MUS81 MVB12A MVP MXD1 MXI1 MYBBP1A
MYBPH MYC MYCBP2 MYCL MYCN MYCNOS MYD88 MYEOV MYG1 MYH10 MYH7B MYL12A MYL6 MYL6B MYL9 MYLIP MYLK4 MYO15B MYO18A MYO19 MYO1A MYO1B MYO1D MYO1F MYO1H
MYO3A MYO7A MYOF MYOG MYOM3 MYORG MYRF MYSM1 MZF1 MZT2A MZT2B N4BP1 N4BP2 N4BP2L2 NAA15 NAA20 NAA38 NAA50 NAAA NABP2 NADK NADK2 NAE1 NALF1 NALF2
NANOS2 NANS NAP1L1 NAPA NAPB NAT10 NBEA NBN NBPF10 NBPF7P NBR1 NBR2 NCALD NCAM2 NCAPD2 NCAPG2 NCBP1 NCBP2 NCBP3 NCCRP1 NCEH1 NCKAP1 NCKIPSD NCOA2 NCOA3
NCOA4 NCOA6 NCOA7 NCOR2 NCR2 NCR3LG1 NCSTN NDC1 NDE1 NDFIP1 NDNF NDRG1 NDRG4 NDST3 NDUFA6 NDUFA7 NDUFA8 NDUFAB1 NDUFAF3 NDUFAF4 NDUFAF6 NDUFB10 NDUFB11 NDUFB3 NDUFB6
NDUFB7 NDUFB9 NDUFC1 NDUFC2 NDUFC2-KCTD14 NDUFS7 NDUFV1 NECAB2 NECAP2 NECTIN1 NECTIN2 NEDD4 NEDD4L NEFH NEFL NEFM NEK1 NEK5 NEK7 NEK8 NELFA NEMF NEO1 NES NETO2
NEU1 NEURL1B NEURL2 NEURL3 NEXMIF NFASC NFAT5 NFATC4 NFE2L1 NFE2L2 NFIB NFIL3 NFKB1 NFKB2 NFKBIA NFKBIE NFKBIL1 NFS1 NFU1 NFYA NGDN NGFR NHEJ1 NHERF1 NHLRC1
NHS NHSL1-AS1 NHSL2 NHSL3 NIF3L1 NIP7 NIPAL1 NIPAL3 NIPBL NIT1 NKAIN2 NKAPD1 NKD1 NKD2 NKIRAS1 NKIRAS2 NKX2-1 NLE1 NLGN3 NLRP8 NLRX1 NMB NME1 NME1-NME2 NME2
NME3 NME4 NME9 NMNAT1 NMNAT2 NMRAL1 NMRK1 NMT2 NMUR1 NNAT NOA1 NOAZFP NOB1 NOC3L NOD1 NOG NOL11 NOL3 NOL4 NOL4L NOL7 NOL8 NOL9 NOM1 NONO
NOP10 NOP14 NOP53 NOPCHAP1 NOTUM NOXA1 NPAT NPBWR1 NPC1 NPDC1 NPFF NPHS1 NPPA NPPA-AS1 NPPC NPR1 NPR2 NPR3 NPRL2 NPTN NPTX1 NPTXR NPY NPY1R NPY2R
NPY4R NPY6RP NQO2 NR0B1 NR1H3 NR2C1 NR2F1 NR2F2 NR4A1 NR4A3 NR6A1 NRARP NRBF2 NRBP1 NRCAM NRF1 NRG1 NRG2 NRGN NRIP1 NRIP2 NRN1 NRN1L NRP1 NRTN
NRXN2 NSA2 NSFL1C NSG1 NSG2 NSMCE1 NSMCE4A NSUN4 NT5C NT5C1A NT5DC1 NT5E NTAN1 NTAQ1 NTHL1 NTMT1 NTPCR NTRK1 NTRK2 NTRK3 NTS NTSR1 NUAK2 NUBP2 NUCB1
NUCKS1 NUDCD3 NUDT1 NUDT11 NUDT15 NUDT16L1 NUDT17 NUDT18 NUDT19 NUDT3 NUDT8 NUDT9 NUP153 NUP205 NUP210P1 NUP43 NUP85 NUS1 NUSAP1 NWD1 NXN NXPH1 NXT1 NYAP1 OARD1
OAS3 OAT OAZ1 OBI1 OC90 OCA2 OCIAD2 OCRL ODAD1 ODAD3 ODAD4 ODC1 ODF2 ODR4 OGFOD3 OGFR OIP5 OLFM1 OLFM3 OLFML2A OLFML2B OLFML3 OMA1 OMP OPA1
OPN5 OPRM1 OPTN OR11G2 OR2A14 OR2C1 OR2C3 OR2L13 OR4D1 OR4K2 OR4N2 OR4N5 OR4S1 ORAI1 ORC1 ORC2 ORC4 ORC6 OS9 OSBPL3 OSBPL7 OSCP1 OSGEP OSGEPL1 OSGIN1
OSTF1 OTOF OTOP2 OTOR OTUD3 OTUD4 OTUD7B OTULIN OTULINL OVCA2 OXLD1 OXR1 OXT OXTR P2RX3 P2RX4 P2RX7 P2RY1 P2RY11 P2RY13 P2RY2 P3H1 P3H2 P3H3 P3H4
P4HA1 P4HTM PABIR1 PABPC1 PABPC1L PABPC4 PACS1 PADI6 PAF1 PAFAH1B2 PAFAH2 PAG1 PAGR1 PAH PAICS PAIP1 PAIP2 PAK1 PAK6 PALM3 PAN2 PANK2 PANK3 PAPOLA PAPPA
PAQR4 PARD3 PARK7 PARL PARM1 PARP1 PARP14 PARP3 PARP6 PASK PATZ1 PAX2 PAX5 PAX9 PAXBP1 PAXIP1 PBLD PBXIP1 PCBD2 PCBP2 PCCB PCDH1 PCDH10 PCDH12 PCDH15
PCDH17 PCDH18 PCDH7 PCDH8 PCDHA1 PCDHA10 PCDHA11 PCDHA12 PCDHA13 PCDHA2 PCDHA3 PCDHA4 PCDHA8 PCDHAC1 PCDHB10 PCDHB11 PCDHB12 PCDHB14 PCDHB15 PCDHB16 PCDHB17P PCDHB18P PCDHB2 PCDHB3 PCDHB4
PCDHB5 PCDHB6 PCDHB7 PCDHB8 PCDHB9 PCDHGA1 PCDHGA10 PCDHGA11 PCDHGA12 PCDHGA2 PCDHGA3 PCDHGA4 PCDHGA5 PCDHGA6 PCDHGA8 PCDHGA9 PCDHGB1 PCDHGB2 PCDHGB6 PCDHGB7 PCDHGC3 PCF11 PCGEM1 PCGF1 PCGF5
PCIF1 PCM1 PCNA PCNP PCNT PCNX1 PCOLCE2 PCOTH PCP4 PCSK1 PCSK1N PCSK5 PCSK7 PCTP PDCD1 PDCD10 PDCD11 PDCD4 PDE11A PDE3A PDE4A PDE5A PDE7A PDE7B PDE8A
PDE9A PDGFC PDGFD PDGFRA PDGFRB PDGFRL PDIA5 PDIA6 PDK2 PDLIM7 PDP1 PDRG1 PDS5A PDS5B PDSS2 PDZD4 PDZD7 PDZD9 PDZRN3 PEAR1 PEBP4 PEG10 PELI1 PELI2 PELI3
PELO PENK PER2 PES1 PEX1 PEX10 PEX12 PEX2 PEX26 PEX5 PEX7 PFDN2 PFDN4 PFKFB4 PFKL PFKM PFKP PFN2 PGAM1 PGAP4 PGBD2 PGCKA1 PGLS PGM2L1 PGPEP1
PGRMC2 PHACTR3 PHACTR4 PHAX PHC1 PHF19 PHF7 PHKA2 PHKG1 PHLDA1 PHLDA2 PHLDB1 PHLPP1 PHOSPHO2 PHOSPHO2-KLHL23 PHTF2 PHYHIPL PI4K2B PIERCE1 PIEZO1 PIGB PIGC PIGF PIGH PIGO
PIGU PIGV PIGW PIGX PIGZ PIH1D1 PIH1D2 PIK3AP1 PIK3CA PIK3IP1 PIK3R1 PIK3R2 PILRA PIM1 PIM2 PIN1 PINK1 PINX1 PIP4P2 PIP5K1C PIPOX PIR PISD PITPNC1 PITPNM1
PIWIL3 PJA2 PKD2L2 PKHD1 PKN2 PKN3 PKNOX2 PLA2G4D PLAGL1 PLAGL2 PLAUR PLBD2 PLCB1 PLCB2 PLCB3 PLCD3 PLCD4 PLCE1 PLCL1 PLCXD2 PLCXD3 PLD5 PLEC PLEKHA2 PLEKHA3
PLEKHA6 PLEKHA7 PLEKHA8P1 PLEKHB2 PLEKHG1 PLEKHG2 PLEKHG4 PLEKHJ1 PLEKHO2 PLGRKT PLK1 PLK2 PLK3 PLOD2 PLOD3 PLPP3 PLPP5 PLPP6 PLPPR4 PLPPR5 PLRG1 PLS3 PLSCR3 PLXDC1 PLXNA2
PLXNA4 PLXNB3 PMEPA1 PMPCB PMS2P3 PMS2P4 PMVK PNISR PNKD PNMA8A PNMT PNOC PNPLA3 PNPLA4 PNPLA7 PNPO PNRC2 POC1B POC1B-GALNT4 POFUT1 POFUT3 POFUT4 POGK POGLUT1 POGLUT2
POGZ POLA1 POLD4 POLDIP3 POLE3 POLG2 POLH POLI POLM POLQ POLR1D POLR1F POLR1G POLR2B POLR2C POLR2D POLR2H POLR2I POLR2J POLR2J3 POLR2J4 POLR3A POLR3B POLR3E POLR3G
POLR3H POM121L2 POMK POMT2 POP1 POP7 POPDC1 POPDC1-AS1 POPDC3 POU2F1 POU2F2 POU2F3 POU3F2 POU4F1 POU5F2 POU6F1 PPA1 PPA2 PPARD PPAT PPDPF PPFIA3 PPFIBP1 PPFIBP2 PPIA
PPIB PPIF PPIH PPIL1 PPIL3 PPIL4 PPIL6 PPL PPM1D PPM1F PPM1G PPM1H PPM1J PPME1 PPOX PPP1CB PPP1R13L PPP1R14A PPP1R16B PPP1R26 PPP1R37 PPP1R3B PPP1R3C PPP1R3D PPP1R3E
PPP1R42 PPP1R7 PPP1R9B PPP2CA PPP2CB PPP2R2A PPP2R5A PPP2R5E PPP3CA PPP3CA-DT PPP3R1 PPP4R2 PPP4R3B PPP5C PPP6C PPP6R2 PPRC1 PPY PRAC1 PRAC2 PRAME PRCD PRCP PRDM1 PRDM16
PRDM4 PRDM5 PRDM8 PRDM9 PRDX5 PREB PRELID1 PREP PRICKLE1 PRICKLE2 PRICKLE3 PRICKLE4 PRIM1 PRIM2 PRIMA1 PRIMPOL PRKAA1 PRKAB1 PRKAB2 PRKAG1 PRKAR1A PRKCE PRKCG PRKCI PRKCSH
PRKCZ PRKD2 PRL PRLHR PRMT1 PRMT2 PRMT2IP PRMT3 PRMT5 PRMT6 PRMT7 PRND PRNT PROB1 PRODH PROKR1 PROS1 PROX1 PRP4K PRPF18 PRPF38A PRPF38B PRPF4 PRPF40A PRPF40B
PRPF6 PRPH PRPS1 PRPSAP1 PRR12 PRR14 PRR23B PRR23C PRR5 PRR5-ARHGAP8 PRRC2C PRRT1 PRRT4 PRSS12 PRSS27 PRSS30P PRSS33 PRSS35 PRSS48 PRSS56 PRSS8 PRTFDC1 PRTG PRUNE1 PSCA
PSD PSD3 PSENEN PSG1 PSG10P PSG2 PSG3 PSG5 PSG6 PSG8 PSG9 PSMA3 PSMA7 PSMB4 PSMB5 PSMB7 PSMB8 PSMC3IP PSMC4 PSMC5 PSMD1 PSMD11 PSMD14 PSMD3 PSMD6
PSMD8 PSMD9 PSME1 PSMF1 PSMG2 PSMG3 PSMG4 PSORS1C2 PSRC1 PSTK PSTPIP2 PTBP3 PTCD2 PTDSS2 PTGDS PTGER1 PTGES2 PTGFRN PTGR1 PTGR2 PTGR3 PTGS2 PTH2 PTH2R PTK6
PTK7 PTMA PTMS PTP4A1 PTP4A2 PTPA PTPN11 PTPN13 PTPN18 PTPN6 PTPN9 PTPRCAP PTPRE PTPRF PTPRK PTPRO PTPRU PTRHD1 PTTG1 PTTG1IP PUM2 PURA PUS7L PVRIG PXDN
PXDNL PXN PXT1 PXYLP1 PYGB PYGO2 PYM1 PYROXD1 QDPR QPCT QPCTL QRFP QRICH1 QSER1 QTRT1 R3HCC1 RAB11A RAB11FIP3 RAB12 RAB13 RAB14 RAB1B RAB21 RAB23 RAB24
RAB27A RAB2B RAB32 RAB33B RAB3A RAB3IP RAB43 RAB4A RAB5IF RAB6A RAB8A RABAC1 RABGGTA RABIF RAC3 RAD17 RAD51D RAD51L3-RFFL RAD52 RAD54B RADIL RAI1 RALB RALGAPA1 RALGAPB
RALGDS RALYL RAMP1 RAN RANBP10 RANGAP1 RAP1GDS1 RAP2C RAPGEF3 RAPGEF6 RARS1 RASA4CP RASAL1 RASAL2 RASD1 RASEF RASGEF1B RASGEF1C RASGRP1 RASGRP2 RASIP1 RASL11A RASSF3 RASSF5 RASSF8
RAVER1 RAVER2 RB1CC1 RBBP5 RBBP6 RBCK1 RBIS RBL1 RBM10 RBM12 RBM15 RBM15B RBM17 RBM19 RBM22 RBM26 RBM26-AS1 RBM3 RBM39 RBM4 RBM45 RBM46 RBM48 RBM4B RBM8A
RBMS3 RBPJL RBPMS RCAN2 RCCD1 RCOR1 RCOR2 RCOR3 RDH5 REEP4 REEP5 REL RELL2 RELN RELT REPS1 RERG RET RETREG2 RETREG3 REV1 REX1BD REXO1 REXO2 RFESD
RFFL RFK RFPL2 RFPL3 RFXAP RGCC RGL2 RGMA RGMB RGPD5 RGPD8 RGS10 RGS2 RGS20 RGS3 RGS4 RGS8 RGS9 RHCG RHEBL1 RHOBTB3 RHOC RHOF RHOG RHOJ
RHOQ RHOT1 RHOT2 RHOV RIC3 RICTOR RIDA RIF1 RIGI RILP RILPL1 RIMS1 RIMS3 RIN1 RINT1 RIOK1 RIPK4 RIPOR3 RIT1 RMDN1 RMI1 RMRP RNASE7 RND1 RND2
RND3 RNF10 RNF126 RNF139 RNF141 RNF144A RNF146 RNF150 RNF168 RNF207 RNF214 RNF215 RNF216 RNF216P1 RNF217-AS1 RNF224 RNF24 RNF39 RNF43 RNF44 RNF6 RNF7 RNFT2 RNLS RNPEP
RNU11 RNU12 RNU4ATAC RNU5D-1 RNU5E-1 ROBO1 ROBO2 ROBO3 ROBO4 ROM1 ROMO1 ROR1 ROR2 RORC RP9 RP9P RPAP2 RPAP3 RPGR RPH3A RPIA RPL10 RPL10A RPL10L RPL11
RPL12 RPL13A RPL13AP5 RPL15 RPL18A RPL22L1 RPL23AP82 RPL24 RPL26 RPL26L1 RPL27 RPL32 RPL32P3 RPL35 RPL36 RPL36A RPL36A-HNRNPH2 RPL36AL RPL38 RPL39 RPL39L RPL3L RPL4 RPL41 RPL5
RPL7L1 RPL9 RPLP0 RPLP1 RPN2 RPP14 RPP25 RPP25L RPP30 RPP40 RPRM RPRML RPS14 RPS15 RPS19 RPS19BP1 RPS2 RPS20 RPS21 RPS26 RPS28 RPS29 RPS3 RPS3A RPS4X
RPS5 RPS6KA2 RPS6KC1 RPS7P5 RPUSD2 RRAD RRAGA RRAGB RRBP1 RRH RRM2 RRP1 RRP12 RRP9 RRS1 RSAD1 RSBN1L RSF1 RSKR RSL24D1 RSPH1 RSPH3 RSPH4A RSPH6A RSRC1
RSRP1 RTCA RTCB RTL1 RTL8A RTL9 RTN4 RTN4R RTN4RL1 RTP3 RUBCN RUFY2 RUFY4 RUNX1T1 RUSC1-AS1 RUSC2 RUVBL2 RWDD3 RWDD4 RXFP3 RYR2 RYR3 S100A1 S100A14 S100A3
S1PR1 S1PR2 SAA3P SAAL1 SACK1D SAE1 SALL4 SAMD1 SAMD10 SAMD15 SAMD4A SAMD4B SAMD5 SAMD8 SAPCD2 SARAF SARS2 SART3 SAT1 SATB2 SATL1 SAXO4 SAXO5 SAXO6 SBDS
SBDSP1 SBF1 SCAF11 SCAF8 SCAI SCAMP1 SCAMP3 SCAMP5 SCAND1 SCAP SCARA5 SCARNA11 SCARNA16 SCARNA2 SCARNA20 SCG2 SCGB1C1 SCGB2A1 SCGB2A2 SCLY SCMH1 SCML2 SCN2A SCN3A SCN3B
SCN5A SCN8A SCN9A SCNN1G SCO1 SCO2 SCRIB SCRN2 SCUBE2 SDC1 SDC2 SDF2L1 SDF4 SDHA SDHAF3 SDHAP3 SDHC SDHD SDK1 SDK2 SEC13 SEC14L1 SEC14L5 SEC22A SEC24B
SEC24B-AS1 SEC24C SEC31A SEC31B SEC61A2 SEC62 SECISBP2 SECISBP2L SELENOM SELENON SELENOS SELENOT SELL SEM1 SEMA3C SEMA3E SEMA3F SEMA3G SEMA4C SEMA5A SEMA5B SEMA6A SEMA6B SENP1 SENP3
SENP3-EIF4A1 SEPHS1 SEPHS2 SEPT5-GP1BB SEPTIN12 SEPTIN2 SEPTIN4 SEPTIN6 SEPTIN7 SEPTIN7P2 SEPTIN8 SERF2 SERHL2 SERINC3 SERPIND1 SERPINE1 SERPINE2 SERPINI1 SERTAD1 SERTAD2 SERTAD3 SETBP1 SETD1A SETD2 SETD3
SETD6 SETDB2 SEZ6 SEZ6L SEZ6L2 SF3A2 SF3A3 SF3B2 SFI1 SFMBT1 SFR1 SFRP4 SFTPA1 SFTPA2 SFXN2 SFXN3 SGCE SGCZ SGF29 SGK1 SGMS1 SGPL1 SGPP1 SGSM1 SGSM3
SGTA SH2B1 SH2B3 SH2D2A SH2D3A SH2D5 SH3BGRL3 SH3BP5L SH3GL1 SH3GL3 SH3GLB1 SH3GLB2 SH3KBP1 SH3PXD2A SH3PXD2B SH3RF1 SH3RF3 SHB SHBG SHC1 SHC3 SHC4 SHD SHISA3 SHMT2
SHOC2 SHROOM1 SIAH2 SIGLECL1 SIK1 SIK2 SIKE1 SIPA1 SIRT4 SIRT5 SIRT7 SIX5 SIX6 SKIC3 SKIC8 SKIDA1 SKIL SKOR1 SLAIN2 SLC10A4 SLC11A2 SLC12A5 SLC12A9 SLC13A5 SLC14A1
SLC14A2 SLC15A4 SLC16A1 SLC16A11 SLC16A14 SLC16A2 SLC16A6 SLC16A9 SLC17A5 SLC17A7 SLC18A1 SLC18B1 SLC19A2 SLC20A1 SLC22A11 SLC22A17 SLC22A23 SLC22A4 SLC22A8 SLC23A3 SLC25A1 SLC25A10 SLC25A17 SLC25A18 SLC25A19
SLC25A22 SLC25A23 SLC25A24 SLC25A32 SLC25A37 SLC25A38 SLC25A4 SLC25A42 SLC25A44 SLC25A45 SLC25A48 SLC25A5 SLC25A5-AS1 SLC25A51 SLC26A2 SLC26A4 SLC26A5 SLC26A6 SLC27A2 SLC27A4 SLC27A6 SLC28A2 SLC29A3 SLC2A11 SLC2A13
SLC2A3 SLC2A4 SLC2A4RG SLC2A8 SLC30A1 SLC30A4 SLC30A5 SLC30A9 SLC31A2 SLC32A1 SLC33A1 SLC33A2 SLC34A1 SLC35A1 SLC35A5 SLC35B1 SLC35B2 SLC35B4 SLC35E2B SLC35E4 SLC35F1 SLC35F2 SLC35G2 SLC36A1 SLC36A4
SLC37A1 SLC37A4 SLC38A10 SLC38A2 SLC39A1 SLC39A13 SLC39A14 SLC39A3 SLC39A8 SLC43A2 SLC48A1 SLC4A1 SLC4A1AP SLC4A2 SLC4A8 SLC4A9 SLC50A1 SLC52A3 SLC5A10 SLC5A3 SLC5A5 SLC5A6 SLC60A2 SLC61A1 SLC66A1LP
SLC6A15 SLC6A17 SLC6A2 SLC6A4 SLC6A6 SLC6A8 SLC6A9 SLC7A11 SLC7A2 SLC7A6 SLC7A6OS SLC7A7 SLC9A1 SLC9A4 SLC9A5 SLC9A7 SLC9A8 SLC9B2 SLC9C1 SLCO3A1 SLCO4A1 SLCO4C1 SLEAR SLFNL1 SLIRP
SLIRP-OT1 SLIT3 SLITRK5 SLITRK6 SLTM SLU7 SMAD2 SMAD7 SMAGP SMARCC2 SMARCD1 SMARCD2 SMCO4 SMCP SMG5 SMG7 SMG7-AS1 SMIM11 SMIM12 SMIM13 SMIM29 SMIM3 SMIM45 SMIM5 SMIM8
SMNDC1 SMOC1 SMPD2 SMPD4 SMPDL3A SMS SMTN SMTNL2 SMUG1 SMYD2 SMYD5 SNAI1 SNAI2 SNAI3 SNAP91 SNAPC3 SNAPC4 SNAPC5 SNAPIN SNAR-B1 SNAR-B2 SNAR-C4 SNAR-E SNAR-F SNAR-G1
SNAR-G2 SNAR-H SNAR-I SNCA SNHG11 SNHG12 SNHG20 SNHG4 SNHG5 SNHG7 SNHG9 SNORA10 SNORA13 SNORA14A SNORA16A SNORA17A SNORA17B SNORA24 SNORA33 SNORA4 SNORA44 SNORA61 SNORA63 SNORA64 SNORA70
SNORA71D SNORA71E SNORA78 SNORA7A SNORA80B SNORA84 SNORD100 SNORD101 SNORD111B SNORD115-47 SNORD115-48 SNORD116-3 SNORD116-9 SNORD124 SNORD126 SNORD127 SNORD139 SNORD15A SNORD18A SNORD1C SNORD32A SNORD33 SNORD34 SNORD35A SNORD36A
SNORD36C SNORD42A SNORD4B SNORD50A SNORD50B SNORD54 SNORD60 SNORD83A SNORD83B SNRK SNRPB2 SNRPC SNRPD1 SNRPD2 SNRPE SNRPF SNTA1 SNTG1 SNU13 SNUPN SNW1 SNX1 SNX13 SNX15 SNX17
SNX18 SNX19 SNX22 SNX3 SNX33 SNX5 SNX7 SOAT1 SOBP SOCS1 SOCS2 SOCS3 SOD2 SORCS1 SORCS2 SORCS3 SORD SORL1 SORT1 SOS2 SOST SOX12 SOX15 SOX21 SOX7
SOX9 SP1 SPACDR SPAG1 SPAG17 SPAG4 SPAG8 SPAG9 SPART-AS1 SPAST SPATA17 SPATA20 SPATA24 SPATA2L SPATA31E1 SPATA6L SPATS2 SPATS2L SPDL1 SPECC1 SPECC1L SPEF1 SPEF2 SPEG SPG11
SPG7 SPHK1 SPICE1 SPIDR SPMIP4 SPMIP8 SPNS1 SPOCD1 SPOCK1 SPOCK3 SPP1 SPR SPRED1 SPRING1 SPRTN SPRY1 SPRY2 SPRY4 SPRYD3 SPRYD4 SPRYD7 SPSB2 SPSB3 SPSB4 SPTB
SPTLC2 SPTSSB SQOR SRA1 SRBD1 SRC SRCIN1 SRD5A3 SREK1IP1 SRF SRGAP1 SRGAP3 SRP54 SRP9 SRPK3 SRPX SRRM3 SRRM4 SRRT SRSF2 SRSF3 SRSF4 SRSF8 SRSF9 SRXN1
SS18L1 SSBP1 SSH2 SSNA1 SSR3 SSTR1 SSTR5 SSU72 SSX2IP ST13 ST13P4 ST3GAL5 ST6GAL1 ST6GALNAC2 ST6GALNAC4 ST6GALNAC5 ST8SIA1 STAG1 STAG2 STAG3L4 STAM2 STAMBP STAMBPL1 STARD10 STARD3
STAT6 STAU2 STBD1 STC2 STEAP1 STEAP1B STEAP2 STIM1 STIM2 STIP1 STK10 STK11 STK16 STK17A STK25 STK26 STK3 STK32B STK4 STMP1 STOML1 STOML2 STOX2 STPG1 STPG2
STRA13 STRA8 STRIP2 STT3B STUB1 STUM STX10 STX16 STX16-NPEPL1 STX2 STX3 STX4 STX8 STXBP3 STXBP4 STYK1 STYXL1 SUDS3 SUFU SUGCT SUGP1 SUGT1 SUGT1P3 SULF2 SUMF2
SUMO2 SUN1 SUN5 SUOX SUPT7L SUSD2 SUSD6 SV2B SVIL SVIP SWAP70 SYBU SYCE3 SYCP2L SYK SYMPK SYN1 SYNGAP1 SYNGR4 SYNJ2 SYNM SYNPO2 SYNRG SYS1 SYS1-DBNDD2
SYT1 SYT12 SYT17 SYT8 SYTL2 TAAR9 TAB1 TACR1 TACR3 TADA1 TAF10 TAF12 TAF13 TAF15 TAF1B TAF1C TAF3 TAF5 TAF6L TAF7 TAF9 TAFA2 TAFA3 TAFA4 TAGLN
TALDO1 TAMM41 TANGO6 TARBP2 TARS2 TARS3 TAS1R1 TAS2R38 TASOR2 TATDN1 TBC1D10A TBC1D10B TBC1D14 TBC1D2 TBC1D21 TBC1D24 TBC1D25 TBC1D2B TBC1D4 TBC1D7 TBC1D8 TBC1D9 TBC1D9B TBCA TBCB
TBCE TBPL1 TBX1 TBX10 TBX18 TBX21 TBX3 TBX6 TCAF1 TCAM1P TCAP TCEA2 TCEAL1 TCERG1 TCF12 TCF7L1 TCFL5 TCHP TCN2 TCP11 TCP11L2 TCTN3 TDP1 TDP2 TDRD3
TDRD5 TDRD7 TDRKH TEC TECTA TEDC1 TEDDM1 TEF TEKT4 TEKT4P2 TELO2 TEN1 TEN1-CDK3 TENM4 TENT5A TERC TESC TESK1 TEX19 TEX22 TEX26 TEX261 TEX264 TEX55 TFAM
TFAP2C TFAP4 TFB2M TFCP2 TFE3 TFEB TFG TFIP11 TGFA TGFB1 TGFB1I1 TGFB2 TGFB3 TGIF2-RAB5IF TGM2 TGS1 TH THADA THAP10 THAP11 THAP2 THAP8 THBS1 THBS3 THEM4
THEM6 THOC1 THOC2 THOC5 THOP1 THRAP3 THRB THUMPD1 THYN1 TIAM1 TICAM1 TIGD1 TIGD2 TIGD3 TIGD4 TIGD5 TIGD6 TIGD7 TIMCC TIMM22 TIMM44 TIMM8B TINCR TINF2 TIPARP
TIPARP-AS1 TIPE2 TIPRL TIRAP TK1 TK2 TLCD1 TLCD3B TLCD4-RWDD3 TLCD5 TLE1 TLE3 TLE5 TLL2 TLN2 TLR1 TLR10 TLR3 TLR5 TLR6 TLR7 TLX1 TLX1NB TM2D2 TM2D3
TM4SF18 TM4SF20 TM7SF2 TM7SF3 TMBIM1 TMBIM4 TMBIM6 TMC7 TMCC1 TMCC2 TMCO1 TMCO4 TMCO6 TMED1 TMED3 TMED8 TMEFF1 TMEFF2 TMEM102 TMEM105 TMEM106A TMEM106C TMEM114 TMEM116 TMEM120A
TMEM120B TMEM121 TMEM121B TMEM123 TMEM127 TMEM128 TMEM131L TMEM134 TMEM141 TMEM143 TMEM145 TMEM150C TMEM158 TMEM161A TMEM167B TMEM170A TMEM175 TMEM179B TMEM18 TMEM184A TMEM192 TMEM200B TMEM201 TMEM205 TMEM208
TMEM216 TMEM219 TMEM221 TMEM229B TMEM230 TMEM232 TMEM242 TMEM243 TMEM25 TMEM250 TMEM255A TMEM255B TMEM259 TMEM260 TMEM263 TMEM266 TMEM267 TMEM272 TMEM31 TMEM39A TMEM39B TMEM42 TMEM44 TMEM50B TMEM51
TMEM51-AS1 TMEM60 TMEM63B TMEM63C TMEM64 TMEM65 TMEM68 TMEM74B TMEM79 TMEM80 TMEM82 TMEM92 TMEM95 TMOD3 TMOD4 TMPO TMPRSS9 TMSB15A TMSB15B TMT1B TMTC2 TMTC4 TMX1 TMX4 TNFAIP2
TNFAIP3 TNFAIP8 TNFAIP8L2-SCNM1 TNFRSF10D TNFRSF12A TNFRSF13C TNFRSF14 TNFRSF19 TNFRSF21 TNFRSF9 TNFSF13B TNIK TNIP2 TNNI2 TNNT2 TNNT3 TNPO3 TNR TNS1 TNS4 TOM1 TOMM20L TOMM22 TOMM34 TOMM40L
TOMM6 TOMM7 TONSL TOP1MT TOP2A TOPBP1 TOR1AIP1 TOR2A TOX TOX3 TOX4 TP53 TP53BP1 TP53BP2 TP53I11 TP53I3 TP53RK TPBG TPD52 TPD52L1 TPD52L2 TPGS1 TPGS2 TPH2 TPI1
TPI1P2 TPM4 TPMT TPPP3 TPR TPRA1 TPST1 TPT1 TPTE2P6 TRA2A TRA2B TRABD2A TRADD TRAF2 TRAF6 TRAM1 TRAM1L1 TRAM2 TRAPPC10 TRAPPC11 TRAPPC12 TRAPPC13 TRAPPC14 TRAPPC2L TRAPPC3
TRAPPC5 TRAPPC6A TRAPPC6B TRAPPC9 TRDMT1 TREH TREX1 TRH TRIB1 TRIB2 TRIL TRIM13 TRIM14 TRIM17 TRIM23 TRIM24 TRIM37 TRIM41 TRIM45 TRIM46 TRIM47 TRIM5 TRIM59 TRIM61 TRIM65
TRIM7 TRIM8 TRIM9 TRIO TRIOBP TRIP10 TRIP4 TRIP6 TRIR TRMO TRMT10A TRMT10B TRMT112 TRO TRPC3 TRPC4 TRPC4AP TRPC7 TRPV2 TRRAP TSACC TSC2 TSC22D2 TSC22D3 TSC22D4
TSEN34 TSEN54 TSFM TSHR TSLIG3C TSNAXIP1 TSPAN12 TSPAN15 TSPAN16 TSPAN17 TSPAN33 TSPAN6 TSPAN7 TSR2 TSSC4 TSSK3 TST TSTD2 TTBK2 TTC13 TTC19 TTC21B TTC31 TTC33 TTC5
TTC9B TTF2 TTI2 TTLL1 TTLL11 TTLL12 TTLL13 TTLL3 TTLL4 TTLL6 TTPAL TUBA1B TUBB2A TUBB2B TUBB4B TUBBP5 TUBE1 TUBG1 TUBGCP2 TUBGCP3 TUBGCP4 TUBGCP5 TUBGCP6 TUFM TULP2
TWF1 TWF2 TWIST1 TWSG1 TXNDC15 TXNDC16 TXNDC9 TXNRD1 TXNRD2 TYRO3 TYSND1 TYW1 TYW1B TYW2 TYW3 TYW5 U2AF1 U2AF1L4 U2AF2 UBA6 UBAC1 UBAC2 UBAC2-AS1 UBALD1 UBC
UBE2E3 UBE2F UBE2F-SCLY UBE2G1 UBE2G2 UBE2L6 UBE2O UBE2Q1 UBE2Q2P1 UBE2R2 UBE2W UBE3A UBE3D UBE4B UBFD1 UBL7 UBOX5 UBQLN1 UBQLN2 UBQLN4 UBR2 UBR5 UBR7 UBTD2 UBTF
UBXN1 UBXN2B UBXN4 UCHL3 UCK1 UCK2 UCKL1 UFD1 UFSP2 UGP2 UGT1A5 UIMC1 ULBP1 ULBP3 ULK2 ULK3 UMODL1-AS1 UNC13A UNC13B UNC13D UNC45A UNC5B UNC5C UNC5CL UNC79
UNK UNKL UPF1 UPF3A UPK2 UQCC2 UQCC4 UQCR11 UQCRB UQCRC1 UQCRQ USB1 USF2 USH1G USO1 USP1 USP12 USP13 USP15 USP16 USP19 USP2 USP21 USP22 USP27X
USP28 USP3 USP38 USP4 USP47 USP51 USP53 USPL1 UST UTP23 UTP25 UTP3 UTP6 UVSSA VASP VAV2 VAV3 VBP1 VCAN VCF2 VCL VCP VDR VEGFA VEGFD
VEZF1 VEZT VILL VIM VIP VIPAS39 VIRMA VIT VKORC1 VMA22 VMO1 VN1R2 VNN1 VNN3P VPS13A VPS13C VPS13D VPS18 VPS25 VPS26A VPS33A VPS35 VPS35L VPS36 VPS37A
VPS37D VPS41 VPS45 VPS4A VPS8 VSIR VSTM2A VSTM2B VSTM2L VSTM5 VSX1 VTA1 VTI1A VTI1B VTRNA1-1 VTRNA1-2 VWC2L VWCE VWDE WAPL WARS1 WARS2 WASF1 WASL WBP2
WBP4 WDFY2 WDFY3 WDFY3-AS2 WDR18 WDR19 WDR25 WDR3 WDR38 WDR41 WDR44 WDR45 WDR45B WDR5 WDR5B WDR6 WDR62 WDR70 WDR73 WDR74 WDR75 WDR82 WDR86 WDR88 WDR89
WDR90 WFDC10A WFDC3 WFDC6 WFDC9 WHRN WIF1 WIPF2 WNK1 WNT1 WNT10B WNT11 WNT2B WNT7A WNT7B WNT8A WNT9A WRAP53 WRNIP1 WSCD1 WSCD2 WWC2 WWC2-AS2 WWOX XDH
XKR4 XKR5 XKR6 XKR9 XPNPEP3 XPO5 XPR1 XRCC5 XTBD1 XXYLT1 XYLB YAF2 YARS2 YBEY YBX2 YDJC YJU2 YKT6 YLPM1 YME1L1 YOD1 YPEL2 YPEL5 YTHDC2 YTHDF1
YTHDF2 YWHAG YY1 ZACN ZAR1L ZBBX ZBED3 ZBED6 ZBTB11 ZBTB21 ZBTB33 ZBTB34 ZBTB39 ZBTB42 ZBTB45 ZBTB7B ZC3H10 ZC3H12C ZC3H13 ZC3H14 ZC3H7A ZC3H7B ZC3HAV1 ZC4H2 ZCCHC12
ZCCHC18 ZCCHC4 ZCCHC8 ZCCHC9 ZDHHC1 ZDHHC12 ZDHHC13 ZDHHC22 ZDHHC6 ZDHHC8BP ZEB1 ZEB1-AS1 ZEB2 ZEB2-AS1 ZFAND4 ZFC3H1 ZFHX3 ZFP14 ZFP36L1 ZFP36L2 ZFP42 ZFP62 ZFP64 ZFP91 ZFP91-CNTF
ZFPM1 ZFTRAF1 ZFYVE16 ZFYVE9 ZGPAT ZGRF1 ZHX2 ZIK1 ZKSCAN2 ZMIZ1 ZMYM2 ZMYM3 ZMYM5 ZMYND10 ZNF112 ZNF114 ZNF134 ZNF138 ZNF14 ZNF140 ZNF142 ZNF180 ZNF185 ZNF20 ZNF202
ZNF205 ZNF212 ZNF219 ZNF22 ZNF22-AS1 ZNF221 ZNF25 ZNF250 ZNF251 ZNF256 ZNF263 ZNF266 ZNF268 ZNF274 ZNF280B ZNF280C ZNF281 ZNF282 ZNF3 ZNF317 ZNF319 ZNF322 ZNF34 ZNF341 ZNF346
ZNF354A ZNF383 ZNF384 ZNF385D ZNF398 ZNF416 ZNF417 ZNF419 ZNF425 ZNF429 ZNF436 ZNF436-AS1 ZNF438 ZNF442 ZNF449 ZNF460 ZNF462 ZNF468 ZNF490 ZNF491 ZNF497 ZNF502 ZNF503 ZNF503-AS2 ZNF511
ZNF540 ZNF542P ZNF544 ZNF548 ZNF551 ZNF554 ZNF555 ZNF559 ZNF559-ZNF177 ZNF560 ZNF564 ZNF568 ZNF572 ZNF573 ZNF576 ZNF578 ZNF580 ZNF582 ZNF584 ZNF585A ZNF585B ZNF592 ZNF593 ZNF594 ZNF607
ZNF608 ZNF611 ZNF613 ZNF616 ZNF618 ZNF620 ZNF622 ZNF627 ZNF638 ZNF639 ZNF646 ZNF649 ZNF668 ZNF670 ZNF670-ZNF695 ZNF674 ZNF684 ZNF687 ZNF69 ZNF691 ZNF692 ZNF697 ZNF7 ZNF70 ZNF700
ZNF701 ZNF702P ZNF703 ZNF706 ZNF737 ZNF746 ZNF747 ZNF75A ZNF75D ZNF76 ZNF761 ZNF763 ZNF765 ZNF767P ZNF768 ZNF771 ZNF772 ZNF775 ZNF777 ZNF778 ZNF781 ZNF783 ZNF785 ZNF786 ZNF788P
ZNF791 ZNF8 ZNF804A ZNF808 ZNF814 ZNF821 ZNF827 ZNF829 ZNF83 ZNF833P ZNF839 ZNF843 ZNF878 ZNF883 ZNF92 ZNHIT1 ZNHIT2 ZNHIT6 ZNRD2 ZNRF1 ZNRF2 ZPBP ZRANB2 ZSCAN10 ZSCAN12
ZSCAN2 ZSCAN20 ZSCAN21 ZSCAN25 ZSCAN29 ZSWIM6 ZSWIM7 ZW10 ZWILCH ZXDB ZXDC ZYX ZZZ3

Gene set: CTCF_BE2C_hg19_2
